Gene set: protein targeting to er
Species: Homo sapiens
Database: Harmonizome dataset GO Biological Process Annotations 2015
Description: The process of directing proteins towards the endoplasmic reticulum (ER) using signals contained within the protein. One common mechanism uses a 16- to 30-residue signal sequence, typically located at the N-terminus of the protein and containing positively charged amino acids followed by a continuous stretch of hydrophobic residues, which directs the ribosome to the ER membrane and initiates transport of the growing polypeptide across the ER membrane. (Gene Ontology, GO_0045047)
Link: http://amigo.geneontology.org/amigo/term/GO:0045047
Set type: biological process

Genes (108):
CHMP4A CHMP4B DDOST MACF1 RPL10 RPL10A RPL11 RPL12 RPL13 RPL13A RPL14 RPL15 RPL18 RPL18A RPL19 RPL21 RPL22 RPL23 RPL23A RPL24 RPL26 RPL26L1 RPL27 RPL27A RPL28
RPL29 RPL3 RPL30 RPL31 RPL32 RPL34 RPL35 RPL35A RPL36 RPL36A RPL37 RPL37A RPL38 RPL39 RPL3L RPL4 RPL41 RPL5 RPL6 RPL7 RPL7A RPL8 RPL9 RPLP0 RPLP1
RPLP2 RPN1 RPN2 RPS10 RPS11 RPS12 RPS13 RPS14 RPS15 RPS15A RPS16 RPS17 RPS18 RPS19 RPS2 RPS20 RPS21 RPS23 RPS24 RPS25 RPS27 RPS27A RPS28 RPS29 RPS3
RPS3A RPS4X RPS4Y1 RPS5 RPS6 RPS7 RPS8 RPS9 RPSA SEC11A SEC11C SEC61A1 SEC61B SEC61G SEC62 SEC63 SPCS1 SPCS2 SPCS3 SRP14 SRP19 SRP54 SRP68 SRP72 SRP9
SRPRA SRPRB SSR1 SSR2 SSR3 SSR4 TRAM1 UBA52
